# SLC25A27

Organism: Homo sapiens
Source: miEAA, NPInter mature

microRNAs (45):
- hsa-miR-33a-3p
- hsa-miR-425-3p
- hsa-miR-548c-3p
- hsa-miR-181c-3p
- hsa-miR-513a-3p
- hsa-miR-590-3p
- hsa-miR-144-3p
- hsa-miR-16-1-3p
- hsa-miR-373-3p
- hsa-miR-600
- hsa-miR-582-3p
- hsa-miR-371a-3p
- hsa-miR-4307
- hsa-miR-181d-5p
- hsa-miR-888-3p
- hsa-miR-181b-5p
- hsa-miR-587
- hsa-miR-211-5p
- hsa-miR-548n
- hsa-miR-1281
- hsa-miR-412-3p
- hsa-miR-664a-3p
- hsa-miR-139-3p
- hsa-miR-101-3p
- hsa-miR-297
- hsa-miR-1257
- hsa-miR-548a-5p
- hsa-miR-4262
- hsa-miR-548j-5p
- hsa-miR-623
- hsa-miR-188-3p
- hsa-miR-32-3p
- hsa-miR-616-3p
- hsa-miR-4287
- hsa-miR-136-3p
- hsa-miR-181a-3p
- hsa-miR-183-3p
- hsa-miR-548t-5p
- hsa-miR-548d-3p
- hsa-miR-302d-3p
- hsa-miR-548i
- hsa-miR-302b-3p
- hsa-miR-335-3p
- hsa-miR-204-5p
- hsa-miR-548b-3p
